African swine fever virus strain E-70/MS16: curated Gene Ontology annotations
Source: UniProt-GOA
Evidence codes: ISS sequence or structural similarity

host cell cytoplasm (cellular component, GO:0030430)
- p27 (Inhibitor of apoptosis protein): located in, ISS
